Organism: Mus musculus
Source: MSigDB 2026.2.Mm, Mammalian Phenotype Ontology

Members (8):
Des, Dmpk, Nkx2-5, Rxra, Scn5a, Senp2, Slc30a5, Xirp2

Gene list: MP_THIRD_DEGREE_ATRIOVENTRICULAR_BLOCK
a life-threatening atrioventricular (AV) block characterized by complete AV dissociation, with no supraventricular impulses conducted to the ventricles; ECG demonstrates more P waves than QRS complexes, a highly variable PR interval, and independent atrial and ventricular rates
Exact source: MP:0031762
